bent bone dysplasia syndrome 1
Homo sapiens, GenCC gene-disease validity submissions

Identifier: MONDO:0013815

Genes (1):
- FGFR2 (fibroblast growth factor receptor 2): moderate (autosomal dominant, Ambry Genetics); definitive (autosomal dominant, ClinGen) PMID:22387015 PMID:24300289; strong (autosomal dominant, Labcorp Genetics (formerly Invitae)) PMID:22387015 PMID:24908667; supportive (autosomal dominant, Orphanet) PMID:22387015
